# regulation of early endosome to late endosome transport

Organism: Sus scrofa
Source: Gene Ontology annotations
Aspect: biological process
Evidence codes: IBA biological aspect of ancestor; IEA electronic annotation

Any process that modulates the frequency, rate or extent of early endosome to late endosome transport.

Genes annotated directly (1):
- DENND10 (DENN domain containing 10): involved in, IBA

Genes annotated directly: involved in, IEA (4):
DNAJC13 MAP2K1 MAP2K2 SRC

Further genes annotated to more specific terms (7):
- RDX (radixin)
- NF2 (NF2, moesin-ezrin-radixin like (MERLIN) tumor suppressor)
- EZR (ezrin)
- RAB21 (RAB21, member RAS oncogene family)
- DAB2 (DAB adaptor protein 2)
- MSN (moesin)
- PTPN23 (protein tyrosine phosphatase non-receptor type 23)

Identifier: GO:2000641
Parent terms: is a regulation of intracellular transport; is a regulation of vesicle-mediated transport
Regulates: regulates early endosome to late endosome transport
Child terms with annotated genes: positive regulation of early endosome to late endosome transport (7)
